Disease: Hernia
Species: Homo sapiens
Database: DisGeNET, all sources
UMLS: C0019270
Class: Anatomical Abnormality

Score 0.1 to 0.3 (31):
IDUA, GPC6, AGA, ARF1, CBS, COL5A1, COL5A2, FLNA, FUCA1, MAP1B, MYH3, NEU1, PIK3CA, PYCR1, ALDH18A1, SMARCA2, ARFGEF2, PRDM5, NEDD4L, TMCO1, FKBP14, SLC29A3, ERMARD, ERGIC1, GNPTAB,
ZNF469, GORAB, DNAJC21, HGSNAT, TMTC3, NALCN

Score below 0.1, mostly text-mined (105):
TNF, ACAN, IVD, ELN, IL1A, VDR, AMH, ARSA, CD68, DUSP3, IL1B, IL6, LMNA, OPRM1, CCL2, TGFB1, BSCL2, ADM, AKT1, AKT2, ALB, AMHR2, CASP3, CD38, CD44,
CSF2, CTNNB1, CYLD, ACE, DCT, PTK2B, FGF1, FN1, FPR1, GAST, GALNS, HLA-DMA, HSPE1, IFNG, IGF1, IL1RN, CXCL8, IL9, IL10, LAMC2, LBP, LHCGR, SMAD3, MMP1, MMP2,
MMP3, MYH7, NFKB1, NHS, TNFRSF11B, P4HB, PAEP, PAX5, SLC26A4, PKM, SRGN, PTGDS, RAG2, RANBP2, ROM1, SCN9A, CCL25, CX3CL1, SLC2A1, SLIT3, STAT3, TNFRSF1B, TRP-AGG2-6, TNFSF11, SUCLA2,
SOCS3, NPIPA1, ADIPOQ, CHST3, ADAMTS4, ADAMTS3, RBM8A, AKT3, NFAT5, TRAM1, SMUG1, IL17B, IL20, TMED7, CHDH, ADGRG6, LRTM1, ISLR2, MPPE1, PAGR1, IL33, COPD, TMC3, TICAM2, MIR140,
MIR17, MIR223, NPIPA2, HULC, TMED7-TICAM2
